Phenotype: abnormal protein localization to cell tip during vegetative growth
Species: Schizosaccharomyces pombe
Database: PomBase single-locus phenotype annotations
Description: A cell phenotype observed in the vegetative growth phase of the life cycle in which the localization of a protein to the cell tip is abnormal.
Identifier: FYPO:0001584
Synonyms: abnormal protein localisation to cell tip during vegetative growth; abnormal protein localization to cell end during vegetative growth
Parent terms: is a abnormal protein localization during vegetative growth; is a abnormal protein localization to cell tip
Child terms with annotated genes: abolished protein localization to cell tip during vegetative growth (39); decreased protein localization to cell tip during vegetative growth (44); increased protein localization to cell tip during vegetative growth (15); abolished protein localization to non-growing cell tip (7); decreased protein localization to growing cell tip (13); increased protein localization to old growing cell tip (2); abnormal maintenance of protein location at cell tip during vegetative growth (7); abnormally monopolar protein localization to cell tip (7); abnormal protein localization to cell cortex of cell tip during vegetative growth (19); decreased protein localization to cell cortex of non-growing cell tip (1)

Genes whose perturbation gives this phenotype (8):
- amo1 (nuclear rim protein Amo1): amo1delta (deletion, microscopy) PMID:15797925
- rga4 (Rho-type GTPase-activating protein Rga4): rga4delta (deletion, microscopy) PMID:21849474
- sec3 (exocyst complex subunit Sec3): sec3-913 (amino_acid_mutation, Not assayed or wild type, microscopy) PMID:22891673
- mid1 (anillin-related medial ring protein Mid1): mid1-delta1-507 (partial_amino_acid_deletion, Overexpression, microscopy) PMID:15572668
- pom1 (DYRK family cell polarity protein kinase Pom1): pom1delta (deletion, microscopy) PMID:22427686
- ace2 (DNA-binding transcription factor Ace2): ace2+ (wild_type, Overexpression, microscopy) PMID:16317047
- spa2 (GTPase-activating protein): spa2delta (deletion, microscopy) PMID:40931936
- acp2 (F-actin-capping protein beta subunit acp2): acp2delta (deletion, microscopy) PMID:31495586

Further genes annotated to more specific terms (83):
act1 alp4 apl3 apl4 apm1 arc1 bch1 bgs1 bgs3 btn1 bud6 cdc15 cdc42 cfr1 clc1 dis2 efr3 emp46 end4 exo70 fic1 fim1 for3 fus1 gad8
gef1 ghs2 gos1 gyp1 hsf1 hus5 its3 kin1 knk1 lsg1 mas5 meu17 mod5 mor2 mto1 mub1 myo1 myo52 nak1 nda3 orb6 pal1 pmo25 pob1 pos1
pyp1 rad24 ras1 rax2 rga2 rga3 rga6 rgf1 rho3 sbg1 scd1 scd2 sde2 sec8 sft2 shk1 sin1 skb1 sle1 spo20 ssa2 sty1 tea1 tea2 tea3
tea4 tip1 tor1 trs120 tsc1 tsc2 vps45 ypt3
